Organism: Mus musculus
Source: Gene Ontology annotations
Aspect: biological process
Evidence codes: IBA biological aspect of ancestor; IDA direct assay; IEA electronic annotation; IGI genetic interaction; IMP mutant phenotype; ISO sequence orthology; ISS sequence or structural similarity

Genes annotated directly (12):
- a (nonagouti): acts upstream of or within, IGI with Dmbx1 PMID:17873059; IMP PMID:17873059
- Agrp (agouti related neuropeptide): acts upstream of or within, IDA PMID:17873059 | involved in, IBA; IEA
- Cartpt (CART prepropeptide): involved in, IDA PMID:9590691; IEA; ISO
- Dmbx1 (diencephalon/mesencephalon homeobox 1): acts upstream of or within, IGI with a PMID:17873059; IGI with Agrp PMID:17873059; IMP PMID:17873059
- Fabp1 (fatty acid binding protein 1, liver): acts upstream of or within, IMP PMID:22327204
- Ghrl (ghrelin): involved in, IDA PMID:16322794
- Ghsr (growth hormone secretagogue receptor): involved in, IMP PMID:16322794
- Gpr39 (G protein-coupled receptor 39): acts upstream of or within, IMP PMID:17030183
- Lep (leptin): involved in, IDA PMID:9590691
- Npy (neuropeptide Y): involved in, ISS; ISO; IEA
- Prlhr (prolactin releasing hormone receptor): acts upstream of or within, IGI with Ift80 PMID:26053317
- Usp46 (ubiquitin specific peptidase 46): acts upstream of or within, IMP PMID:23472206

GO term: adult feeding behavior
Feeding behavior in a fully developed and mature organism.
Identifier: GO:0008343
Synonyms: adult feeding behaviour
Parent terms: is a feeding behavior; is a adult behavior
